Gene list: G93683YO
Species: Homo sapiens
Database: Enrichr library GlyGen Glycosylated Proteins 2022
Set type: proteins carrying a glycan
Resource: https://www.glygen.org/

Genes (13):
UMOD, KNG1, FCGBP, BGN, FBN1, PIGR, PLAT, FN1, PGLYRP2, LTF, CLU, PLOD1, KLK1
